# diabetic retinopathy

Organism: Homo sapiens
Source: DISEASES (Jensen lab), experiments channel; confidence from 1 to 5

Disease of the RETINA as a complication of DIABETES MELLITUS. It is characterized by the progressive microvascular complications, such as ANEURYSM, interretinal EDEMA, and intraocular PATHOLOGIC NEOVASCULARIZATION.

Genes annotated directly: confidence 1, TIGA (6):
CARD18 GRIA4 NOX4 STT3B TRIM77 TYR

Genes annotated directly: confidence 2, TIGA (5):
- HLA-DQA1 (major histocompatibility complex, class II, DQ alpha 1)
- HLA-DQA2 (major histocompatibility complex, class II, DQ alpha 2)
- HLA-DQB2 (major histocompatibility complex, class II, DQ beta 2)
- HLA-DRB1 (major histocompatibility complex, class II, DR beta 1)
- TCF7L2 (transcription factor 7 like 2)

Further genes annotated to more specific terms (4):
GOLIM4, HLA-B, HLA-C, WDR72

Identifier: DOID:8947
Synonyms: diabetic retinopathies; retinal abnormality - diabetes-related
Parent terms: is a diabetic angiopathy; is a retinal vascular disease
Child terms with annotated genes: proliferative diabetic retinopathy (4)
